Organism: Gallus gallus
Source: miEAA, KEGG mature

microRNAs (1):
gga-miR-2131-5p

microRNA set: Arginine and proline metabolism
